Organism: Mus musculus (genes given as human orthologs)
Source: Harmonizome dataset MPO Gene-Phenotype Associations
Set type: phenotype
Association: gene-phenotype associations from phenotyping studies of knockout mice
Measurement: association by various assays depending on phenotype

Genes (8):
- BLOC1S6 (biogenesis of lysosomal organelles complex 1 subunit 6)
- FUZ (fuzzy planar cell polarity protein)
- HPS3 (HPS3 biogenesis of lysosomal organelles complex 2 subunit 1)
- MITF (melanocyte inducing transcription factor)
- OCA2 (OCA2 melanosomal transmembrane protein)
- SLC24A5 (solute carrier family 24 member 5)
- SLC45A2 (solute carrier family 45 member 2)
- TYR (tyrosinase)

Gene list: absent eye pigmentation
absence of melanin (pigment) in the eye either due to absent melanocytes or failure of melanin synthesis (Mammalian Phenotype Ontology, MP_0008480)
Link: http://www.informatics.jax.org/searches/Phat.cgi?id=MP:0008480
